# GOBP_CELLULAR_RESPONSE_TO_NUTRIENT_LEVELS

Organism: Homo sapiens
Source: MSigDB 2026.2.Hs, GO biological process

cellular response to nutrient levels

Members (239):
PRKAG2, PIM1, STK11, GAS6, UPP1, TBL2, PDK4, BECN2, FOLR1, MICU1, LAMTOR4, WDR45, FLCN, IFI16, LCN2, SNAP29, PAK6, TRIM32, USF1, FNIP1, LEP, TSC2, HRK, CREBBP, CAV1,
PLIN2, GBA1, FAS, MAPK1, MIR125B1, CDKN2B, BGLAP, SREBF1, SZT2, PPARD, SH3GLB1, CASR, SESN3, ATG5, WIPI2, BHLHA15, KCNB1, PRKCH, CD68, HSPA8, LRRK2, HSPA5, SRF, LAMTOR3, GCN1,
MYBBP1A, ELAPOR1, PSENEN, RIPOR1, SAR1B, SAMTOR, PAK5, GCGR, VDR, FAM107A, MTOR, RRAGB, SNAP47, KICS2, PRKAG3, LAMP2, ZFYVE1, PIK3R4, PAK2, EIF4G1, SESN2, BECN1, ULK1, SP1, ZC3H12A,
WDR45B, CPEB4, PPM1D, UCN2, UCN3, CARTPT, UCP2, ITFG2, KLF10, GAS2L1, WDR24, MDM2, COL1A1, SEH1L, OTUD3, PRR5, MAP1LC3C, EIF2S1, FOXO3, ATF3, SESN1, GDAP1, NPRL3, YWHAZ, SREBF2,
PIK3C3, CHKA, HNRNPA1, MN1, PDK2, SFRP1, FOS, WRN, ALB, TP53, MAPKAP1, RRAGC, STX4, MIOS, PAK4, CSNK1A1, RRAGD, SNW1, SNAI2, ATG7, PRKAB1, YWHAG, RXRA, FOLR2, SLC38A2,
SRD5A1, ATG14, JMY, SLC7A5, GABARAPL1, SEC22B, FES, MFSD2A, PPARA, PRKAA1, MAT2A, RPS6KB1, NCOA1, CYP24A1, DEPDC5, LAMTOR5, NUPR2, AMBRA1, TNFRSF11A, INHBA, MAPK8, GABARAPL2, POSTN, GABARAPL3, PRKAG1,
EIF2AK3, MLST8, SUV39H1, WIPI1, RRP8, RICTOR, GPR155, KANK2, MAP1LC3A, FOLR3, PLIN3, LPL, HAL, NCOA3, LAMTOR1, CASTOR1, SMDT1, PAK3, STX17, SIRT1, FGF23, MAP1LC3B, ASNS, ATF4, DRAM1,
LAMTOR2, TSC1, SLC34A1, SEC13, PRMT1, EHMT2, ATXN3, BMPR2, SP7, GABARAP, VAMP8, NFE2L2, MAPK3, PHEX, AXIN1, PAK1, CYP27B1, KRT20, PICK1, EP300, PLD1, FADS1, KPTN, ATF2, CLEC16A,
RNF167, PENK, EIF2AK4, MAP1LC3B2, STK24, VAMP7, TTC5, XBP1, RRAGA, YME1L1, PRKAB2, MAP3K5, PMAIP1, IMPACT, CDON, TFEB, MCU, RNF152, FOXO1, SAR1A, VPS41, CDKN1A, NPRL2, NUAK2, WDR59,
RHEB, TBC1D7, AKR1C3, KAT5, INHBB, LARS1, EIF2AK2, MTMR3, RPTOR, TULP3, PRKAA2, PRKD1, STK26, PCSK9

Exact source: GO:0031669
